# spondyloarthropathy

Organism: Mus musculus
Source: Rat Genome Database disease ontology annotations
Evidence codes: IAGP association of genotype and phenotype; IGI genetic interaction; ISO sequence orthology

Heterogeneous group of arthritic diseases sharing clinical and radiologic features. They are associated with the HLA-B27 ANTIGEN and some with a triggering infection. Most involve the axial joints in the SPINE, particularly the SACROILIAC JOINT, but can also involve asymmetric peripheral joints. Subsets include ANKYLOSING SPONDYLITIS; REACTIVE ARTHRITIS; PSORIATIC ARTHRITIS; and others.

Genes annotated directly (8):
- Col2a1 (collagen, type II, alpha 1): ISO PMID:7866404
- H2-Q4 (histocompatibility 2, Q region locus 4): ISO PMID:2257626
- Il6 (interleukin 6): ISO PMID:9489833
- Il27 (interleukin 27): IGI PMID:29494633
- Trp53 (transformation related protein 53): IGI PMID:29494633
- Tnf (tumor necrosis factor): IAGP from MouseDO
- H2-M2 (histocompatibility 2, M region locus 2): ISO PMID:2257626
- Enpp1 (ectonucleotide pyrophosphatase/phosphodiesterase 1): IAGP from MouseDO

Shown not to apply (1):
- H2-M2 : no association, ISO PMID:21927904

Further genes annotated to more specific terms (62):
Ace, Adipoq, Ano6, Antxr2, Aspn, B2m, Bmp4, Card9, Ccl4, Ccr2, Cd68, Crp, Cxcl15, Cyp1a1, Dusp1, Erap1, Fbxl19, Fcgr4, H2-Aa, H2-Ab1, H2-Eb1, Igfbp3, Il12b, Il13, Il17a,
Il1r2, Il23r, Irak1, Jak2, Kdm5a, Lrp5, Lta, Mefv, Mir337, Mme, Mmp1a, Mmp1b, Mmp3, Mthfr, Nod2, Nos2, Nr4a2, Pecam1, Pgf, Psmb9, Ptger4, Ptpn22, Runx2, Runx3, Skp2,
Sod2, Stat3, Stat4, Tap1, Tap2, Tbkbp1, Thbd, Tlr4, Tlr5, Tnfrsf1b, Traf3ip2, Vip

Identifier: DOID:1123
Synonyms: spondarthropathy; spondylarthrosis; spondyloarthropathies
Parent terms: is a arthropathy
Child terms with annotated genes: reactive arthritis (6); spondylitis (45); psoriatic arthritis (27)
